# NUDCD2

Organism: Homo sapiens
Source: Harmonizome dataset Pathway Commons Protein-Protein Interactions
Set type: interacting protein
Association: protein-protein associations from low-throughput or high-throughput protein-protein interaction data
Measurement: association by data aggregation

NudC domain containing 2.  (NCBI Entrez Gene Database, 134492)

Genes (62):
ACD, BGN, CFAP52, CTCFL, EIF1B, FBXL7, FBXO24, FBXW2, FBXW7, GINS4, HERC5, HSP90AA1, HSP90AB1, IGBP1, KLHL1, KLHL26, KLHL4, MKLN1, NEK8, NEK9, NRF1, NUP210, OSTF1, PAFAH1B1, PDRG1,
PEX19, PLP2, POT1, PPIAL4A, PPIL3, PRMT5, PSMB7, PSMD14, PSMD9, PTGES3, PTMS, PXN, RCBTB2, RNF114, RPS21, RTN4RL2, SEC23IP, SERGEF, SIRT1, SMARCD2, SMS, SNX31, SORD, SRSF2, SSU72,
STUB1, TERF1, THOC3, TINF2, TPM1, TTC1, UBA3, UBC, USP9X, WSB2, XIAP, ZNF593

Link: http://www.ncbi.nlm.nih.gov/gene/134492
